Compound: WAY-386712
Species: Homo sapiens
Database: Probes & Drugs

Targets (4):
- ALDH1A1 (aldehyde dehydrogenase 1 family member A1): biochemical pActivity 4.7
- FTL (ferritin light chain): biochemical pActivity 4.95
- MAPT (microtubule associated protein tau): biochemical pActivity 4.65
- NPSR1 (neuropeptide S receptor 1): biochemical pActivity 4.6
